# OCA2 (OCA2 melanosomal transmembrane protein) (part 2 of 3)

Organism: Homo sapiens
Source: TFLink, small- and large-scale evidence

Targets, continued:
MAN2B2, TSPAN33, CTDSP1, COL4A3, CNIH4, FANCC, ZDHHC20, PCYT1A, CEP78, TRIM32, MRPS30, TMEM106C, DHX9, TTF2, DIAPH2, TOPORS, ERCC6L, FBXO42, SLC7A11, ZNF256, TRMT10C, NELFB, EIF3M, ZNF736, ZNF257,
PPP1R2, MT1X, PLPP7, MIX23, CCDC50, FZD2, RCN2, PKNOX1, CCDC138, BATF3, BNIP1, SH3BP5L, TMBIM4, CTNND2, PGAP4, MED28, XKR6, LONP2, SCARB1, GPATCH1, SH2D7, NOD1, CNPY3, PBDC1, HPF1,
MAP2K1, SMCHD1, CDKN2B, TAT, RAMP1, BLOC1S5-TXNDC5, GTF2A2, ARHGAP20, NT5DC2, WARS2, TANK, FOXM1, SLC39A5, NEGR1, FKBP7, C19orf48P, NKD1, SPOCD1, FMC1, FJX1, STX17, MTFR2, STOML2, PRR14L, C10orf53,
SYNC, PGM2L1, KIF5C, CD1D, CGNL1, TRIM60, ZAR1L, PGAM5, TMEM134, GABARAP, CPAMD8, IFT38, PIK3R3, DHX35, OTUD7B, TMPPE, TMC6, CKAP5, RNFT1, DAGLB, AGRP, FAM114A2, NTHL1, UTP14A, PCP4,
PEX26, GSTZ1, BTBD10, GGCX, PPP2CA, MRTFA, PTPN12, DNM3, CLCN2, CC2D1A, ETNPPL, DET1, RAB30, CPD, ATF7-NPFF, EEF1A1, SAE1, PLEKHG3, ZNF569, LSM1, TRRAP, NOAZFP, AGO2, BCL2L13, MRPL12,
DTWD2, TMIGD2, PDCD11, CAMLG, BTG1, NUS1, TRPV1, PSMB7, OR2A12, H2AC7, STYK1, IBA57, ADAP1, ATP5F1D, PIK3C2B, CDS2, ZBED8L, IZUMO4, DMAC2L, RANBP6, FANCD2OS, H2BC3, NPAP1, DOT1L, GCN1,
F11R, UHRF2, PUDP, ARSA, TAS1R1, POLI, LCE6A, ANAPC4, STRN, FANCE, DDX27, UBE2B, MSC, FRMD5, GVQW3, CFAP36, RFX7, ZMAT3, CD63, AURKAIP1, DRC4, ARL13B, PEX3, SH2B3, NR3C1,
CAP1, CCSER2, ZSCAN18, SPAG7, RWDD3, GAB4, LTC4S, USP32, ZNF326, ALS2, MRPL2, LYG2, OSTF1, METTL18, FBXO38, ETFA, POP5, HDHD2, SNRNP40, SUN1, PPM1L, RABGGTB, PAK2, MAD2L1BP, ZNF665,
SAMD4B, ADCY5, F3, DOCK10, ZNF576, SCAMP1, RPS14, PRELID3B, MED10, ZNF485, PDE3B, ZNF274, DHX29, TRIM24, PTGES, ETAA1, PCCB, R3HDM2, MBOAT1, ELF4, SLC7A9, STX5, EID2B, VPS50, GNAT2,
CCNG2, DYRK4, ESYT1, LMBRD2, GIPC1, CRELD1, PDCD7, RFX1, HIGD2B, YRDC, LINC03040, GFI1B, HINT3, AHCY, RECQL5, MTMR4, ZC3H7A, PRKCE, NKIRAS2, CCNG1, MCOLN1, SERINC1, FBXO33, ZNF594, PIK3CB,
KDM8, EDC3, RBM4, ZNF493, MTRFR, GPATCH3, GATB, MTM1, TIGD7, MEIOC, SLC35A5, CHMP4C, RHEX, TSEN2, KANTR, RIMKLB, TLN1, ANAPC5, TEX261, CPSF7, ZNF878, WEE1, PMPCB, TAF6, SCMH1,
ANKRD42, BLOC1S2, DCTN5, MAU2, HES7, ZNF331, CLDN15, SCRN3, PRR13, CHIC2, PNISR, RLF, CDCA7, ORC6, FAM204A, RALGDS, PMAIP1, RNF145, REEP3, ANAPC15, CTNNA3, PDAP1, SAP18, GRIP1, ERAL1,
KIF21A, DNAJB9, DYNLL1, RNF185, MOB1A, PARP9, PTPMT1, PHOSPHO1, BRMS1L, SNAP29, PRKCSH, PJA2, TIGD6, DNM2, RNF19A, DNAJB14, MLYCD, CDCA4, PLCD4, DYRK3, ABCC4, TSR1, PPP6R3, BBOF1, SMURF2,
P2RY6, ZNF530, CCDC38, PGK1, EIF2AK4, DYNC2LI1, LRRC46, COG7, SERHL2, ARL4A, TMEM121B, DCTPP1, NUDCD1, SKP2, AGTRAP, MAPKAPK2, PTGR2, FKBP3, SEPHS1, SKIDA1, ARID4B, NAA40, ANKRD52, GID4, NLGN2,
CRYBG3, NPRL3, LAT2, SYCE1L, ZNF587B, ADIPOQ, EEF2, SCNN1D, NR2C1, SLC27A6, ELP4, TBC1D1, COX6B1, FXYD4, SLC35A2, PIP4P1, IL15, STK4, NR0B2, HMGB1, IL33, ERICH5, TNFAIP1, NAGLU, DDX50,
CACNG3, CNN1, PIGT, E2F5, KIAA0825, MYO18A, RABGAP1L, TIPIN, SERGEF, MOK, PRSS8, MCPH1, NUDT9, VSIG10, PHF21A, HK2, CHURC1, USP42, CNTLN, BLVRB, RAB11FIP2, SSTR2, NABP2, EEF1AKMT1, PIAS1,
SREBF2, PTRH2, ZNF670, ZRANB3, STOM, CEP19, DOCK4, MTF2, CDC42, MED12, CPSF6, DDI1, IVD, TOP2B, GNLY, SNRPD1, DTX3L, MARK1, ROMO1, ZNF316, SERPINB13, NDUFB5, TRIM56, GLCCI1, HMG20B,
BOD1L1, RPS6KB1, MRPS34, EFCAB14, TMEM278, EIF2S1, PPP1R9B, CORT, TMCO6, CETN2, LARP7, SLC22A23, SLC39A13, BTLA, TNKS2, SLBP, REV3L, ENTPD6, MAP3K9, TMEM59L, CREB3L4, TJP3, ACER2, MCM4, LRP3,
RBM20, SART3, SSR3, AMDHD1, TMEM236, CCNT2, BCAR3, NFS1, R3HCC1L, ZNF20, SMARCA5, DESI2, SPACA6, CES3, KAT7, E2F4, MBD3, CAPN10, METTL25, ALLC, NUDT2, ATP6V1G1, CTDNEP1, URGCP, AIMP2,
LRPPRC, POLR2G, DNAAF10, YWHAH, TOX, RPL36AL, MTRNR2L1, KLF10, KCTD16, POLA2, BST2, ZNF512, MTERF3, LDHD, KCNE2, CAMK2D, ATP6V1D, KPNA1, IP6K1, EPSTI1, FHIP1B, ZNF48, OPA1, KDM2A, AZIN2,
ZNF579, KLC4, ARL2-SNX15, TMED5, SLC7A6OS, FAM221A, TMEM234, PPP2R2D, SF3B1, WSB1, GLT8D2, POLG, NALCN, RBIS, GPR19, ANKRD2, ZNF470, ADORA2A, CHIT1, DNAAF5, IL17RA, GRIK4, ZNF763, LNPEP, LIN7C,
RHCE, ITGB1BP1, TUBB4A, NUDC, RPSA, ZFTRAF1, STX3, RNF144B, VTI1B, PCDHGA8, RND2, UBL3, ZFP69, WAC, ZNF226, C16orf46, CBLN3, FOXD1, SNX27, VPS16, SNRPD3, CD55, CUL4A, CEP89, HLTF,
RECQL, RNF32, SPATA6, ZNF169, CEP152, PRR23A, EPRS1, ETFDH, CELF5, ITFG2, KMT5A, TTI2, RAB5IF, CRIP3, ATXN1L, NFE2L1, DDX10, TBC1D2, CALY, SUGCT, ADORA3, VPS9D1, FAM174A, IL36G, CCNK,
VGLL2, TMA16, ITGB3, ZNF513, GRTP1, STRBP, FKRP, WFDC1, AQP6, ANKS1A, RNPS1, POP1, AMOTL2, WHAMM, CCAR1, DYNLT2B, FBXL18, GBA2, C15orf40, PPAT, TMEM70, RNF34, ZNF598, SAMD10, TRMT10A,
LCN6, CIP2A, CDK2AP2, ARHGAP19, HECTD3, PRKAR2B, TLE6, CDH19, CIBAR1, NEK11, ATAD3B, LCA5, GNG8, HNRNPA3, PIGZ, C1orf50, DENND1B, WDR31, NUDT5, FAM135A, HSF1, TXLNB, ZFYVE9, ACTR1B, FBXO6,
ZNF230, PPP1R8, ARL2, ATG4D, RIC3, CC2D2A, MPEG1, ERAP1, EZH2, ISY1, ADAT2, TRAV8-6, SLC16A7, ZNF708, KCTD7, HORMAD2, ZFYVE19, PELI1, MRM3, TTLL4, ENPP3, NCCRP1, TRAPPC8, PPP4C, ACTL6B,
ADAT3, JAG1, PHETA1, ST6GALNAC1, COG4, IRF2BPL, TASP1, RBM48, STAG1, MYO16, C10orf120, TTC32, PTPRU, COMMD10, NAA15, CIC, DSE, PKMYT1, ATP10A, ANKRD40, CCND2, CRADD, DHRS1, ACTR10, IL7R,
DLEC1, CSTF2, ZNF14, FOXA3, LRP2, GTF2H1, DAZAP1, PTGR3, ATP9A, GSG1L2, BCL7B, RER1, MBIP, ZNF25, INSR, MARCHF7, ARL6IP1, COG6, EIF4A3, MKI67, CD19, B3GNT2, SLC25A36, ODF2L, OSBPL11,
SMIM30, PSTK, TRIM50, NCAM2, EI24, SIK2, AFG3L2, GRIA4, HELZ, HEXIM1, FOXN1, MRPL42, MSMP, LZTS3, SLC41A1, TMEM67, EML4, PTDSS2, GATD1, PNRC2, GIGYF2, RPRD1B, CALCOCO2, FCMR, CSNK1D,
ST6GAL1, TNFSF14, COA4, SLC30A1, ZFP30, CAGE1, H3-3A, TNFRSF21, DPYSL2, YIPF7, KIAA0930, TRAPPC3L, ZFP1, FAM234B, NUB1, PA2G4, DCUN1D2, ZMYND8, TUSC1, SCN3A, ADAR, RPS19, GRAMD2A, ALG1, RELB,
SENP1, POLR2E, CD2AP, SPDL1, CD300H, AKIP1, UMPS, SP7, EFNA5, FRMPD2, TBC1D10B, POLDIP3, PDHX, NCAPG, LOX, STOX1, METTL23, SND1, CLCN6, FAM168B, ZNF610, HPS1, XTBD1, DEF8, GRB14,
IGLV3-22, ZNF8, HGS, DCTN2, AHSA2P, UBE2V2, KCTD12, RNPEP, MTPN, HTD2, RNF130, ELF2, CLTC, STX16, RASD2, PDE4B, GON4L, RBM12B, TCF7, PGC, MAT2A, EHBP1L1, XKRX, PRRT1B, ATP5F1E,
KIF22, ZNF121, PRDX3, FBRS, LRRC8B, BORCS5, LRRC59, CD22, HMCES, ATP6V0A4, DEPDC1B, CHSY1, VAX2, RABIF, UBE3C, HSP90AA1, ATN1, TTYH2, SCAI, CD300LB, RFESD, ANO8, DSN1, BTBD17, SF3B5,
C1orf174, SNX25, GPR160, RABL3, HBP1, TP53, IQSEC1, SMIM26, DLG2, ALDH2, SKIL, BRINP3, KATNAL1, SEPTIN10, ZSCAN21, ZNF592, ALG14, BIRC3, LSG1, CCDC82, FAM53A, SOS1, ZNF770, STYXL1, TANGO6,
SP2, PSMA3, POLL, MFAP3, EEF1AKMT4, SLC39A1, EXOC2, MAPKAP1, CDH20, METTL3, PCM1, PCIF1, FOXN2, DIP2A, GTSE1, GNPAT, EIF2D, SFT2D3, SCLT1, MAP2K7, ASAP3, ADSS1, FUCA1, ZNF81, ESCO2,
RAVER2, SLC38A6, NIP7, GAA, CFAP61, TMEM53, CFAP70, GAR1, ZNF141, MINDY2, AKAP3, EP400, ARFIP1, KRTAP23-1, KIZ, MCF2L2, ASXL2, HIRA, ATAD2B, CDC123, IGLV9-49, TEX53, MIB2, M6PR, CBR4,
NOL11, MBD5, ZNF521, IPPK, PALD1, LGALS7, ERCC3, KIFC2, RNF6, NUDT6, CCDC121, NEK6, RBM7, TLE1, ATG3, CCDC88A, TRAPPC10, EIF2B1, CHCHD2, BRWD1, RASAL3, HNRNPLL, RPF2, HDIP1, TMTC4,
SLC4A8, BMS1, TRAV8-3, STXBP4, NONO, SPMIP3, FUT4, MNAT1, LIAT1, BPNT2, CNOT1, DDX49, SYCE2, COMMD7, API5, TMEM120B, PTCRA, POLR3B, PTPA, PSMC3IP, MRPS25, TMEM187, EIF1AD, DPY19L3, TRAV5,
LTN1, KRT26, BACE2, SNX15, PPIH, TRAV3, FYCO1, EGR3, FGD6, OFD1, HMGA2, ZBTB37, SAP30L, HSF2BP, KCNN1, DDX51, SPTSSA, ANLN, GPX8, KIAA0753, SELENBP1, LURAP1, SOST, ZNF490, VWA5B2,
PURB, KIF12, DNAI7, GIMAP2, FXR2, EIF3A, LRP4, WDR75, PRPF4, TRAV6, SMPD1, CDCP1, TLCD4-RWDD3, ORC5, SDHD, CCRL2, TTC16, SLC30A9, DNAJC19, SLC12A6, HM13, F5, MANF, BABAM1, SHQ1,
POGLUT2, CRYL1, SRSF7, ABR, XKR9, MTERF1, YY1AP1, PI4K2A, S1PR4, TMPRSS6, ZNF461, CRTAP, METAP1, SSBP4, WDR7, KIF23, WBP2NL, TNPO3, GRHPR, GIT2, SNRPA1, DEF6, TES, DENND6A, HMGN1,
NIPSNAP3A, TUBE1, ATP6AP1L, MOCOS, METTL15, LAMTOR2, DEMA1, TMX2, ZFPM2, ZNF397, SIGMAR1, ATP5PO, CAPG, C5orf24, C19orf73, NSUN3, SF3B3, RALGAPA2, EPC1, IRF2, HCN2, NCOA3, C2orf92, CEP76, AHCTF1,
TFCP2, ANKRD31, SIKE1, PLD6, PASK, CIPC, SVOPL, USP25, MZT1, TGDS, CDCA2, CR1, PATZ1, C3orf38, HERC1, RRP8, DCAF1, MBTD1, TNFRSF17, TGIF2-RAB5IF, ZNF408, HDAC1, APEX1, ITGA7, DYNC1I2,
FAR2, FAM219A, DCTN1, RPS21, EP400P1, CLASP1, SMG6, ZNF639, BHLHE40, POLR1C, RTRAF, RAD23A, MTFMT, MALL, MICOS10, ANKAR, COL4A1, SLC18A2, WDR37, KLF6, PPP1R2C, MRPL21, LASP1, ZBTB40, RPL38,
CCL27, SMNDC1, MTMR12, IL5, IDH3B, INTS13, C1QL4, IST1, TRMT6, TMIE, NIPAL1, DNMBP, MRPS6, ANKRD39, DCAF7, CHAMP1, MIF4GD, UVSSA, RALGPS1, UPF2, TMEM213, OR7C2, OR1L6, MIA3, LXN,
RGL1, RBM6, TMEM247, ITSN1, APPL1, ZNF780A, IQCC, MRPS18C, FAM120AOS, FAM76A, ATP6V0A1, CHMP3, BORCS7-ASMT, MAZ, SUPV3L1, PLA2G4C, MPC1, TESPA1, DDX28, FANCI, NVL, SMARCAL1, GLMN, CIB3, NDUFV2,
ACVR1, HGF, LMTK2, ADSL, SIRT2, UBE2K, NIT1, PRKAB1, ORC2, CST11, PPP1R15B, ABLIM1, CMTM1, TRIM7, DCLRE1A, TESMIN, PLEKHH2, ATP6V0E1, ANKRD17, BCO1, ATOSA, BRAP, RACGAP1, ZBTB17, DHCR7,
SBNO1, WDR3, NEMP2, CHGB, ACAD8, ACOT6, MIER2, KIF5A, ASB7, VDAC3, EWSR1, PHF7, CCNT1, RETSAT, TFEC, AHCYL1, INPP1, SIAH1, ABCB6, ERCC4, NUP214, INCA1, EPB41L4A, SLC25A4, XYLB,
RGS14, IFT57, COA8, PDCL, KDM3B, TBC1D23, IRF5, KRTAP19-7, FAF1, IL17RC, UQCRQ, COMMD2, CNBP, AP5Z1, SETDB1, CHCHD5, LAP3, FLAD1, KIF18A, CASTOR3P, LETM1, OR52E5, NUDT18, JARID2, TSPOAP1,
SPATA13, CLEC4A, VPS13C, PTPN1, PLEKHM3, TRA2B, PRPF38B, ZNF23, NTN1, UBXN4, GALP, SSBP2, OTX1, DHX8, KIF2A, TMEM87B, CPOX, MYCL, KLHL18, EMC8, GANC, PARP2, TOP1MT, BCL2L2, TMEM208,
ZEB1, MFN1, BCO2, FAM3B, COPS3, CDKL3, UQCC2, IRF9, IL5RA, INTS9, HSPE1, ZFYVE27, ZNF319, PPP1R3C, MAN1A2, RCL1, CNNM2, B9D2, GFER, ATL2, ZDHHC13, GLIPR1L1, TRAT1, POU2AF3, NAA38,
RP1, TMUB2, TRAV4, ESRP2, ZNF699, ZNF836, APBA3, ZNF75D, MICU1, ZBTB43, TMEM41B, FAM111A, USP34, DNAI3, FAM221B, ZBTB45, NAALADL1, KMT2A, COL12A1, PLEKHA3, RAB7A, ULK4, POLR2A, ZAR1, OR2Z1,
FIP1L1, NDUFB7, NUCB2, DENND5B, RBM8A, UBA52, GAB1, MARK4, EMD, PENK, MAML3, PACS1, VCPIP1, RAB8A, TMCO4, FAHD1, PHOX2A, ZSCAN29, CHST6, GTF2H5, DNM1, RMDN1, ZNF26, LRRC8E, C11orf24,
ACP3, EMP3, TRAM1L1, RPS15A, GMFB, FAM53C, EDEM3, SLC27A4, HGSNAT, ZNF740, TXNDC11, CCDC88C, NR2C2, PSMB4, TGIF2, SMC3, ELOVL7, MTCL2, C1orf232, BLK, INMT-MINDY4, SDF2, ABCC10, ZC3HAV1, BLZF1,
FAM222B, MAP1LC3B, SLC5A3, COMMD9, INPP4A, QRICH1, NPHP3, MORN2, SPACA5, ORC3, WDR53, TPD52L2, THRAP3, CGAS, ERG28, HNRNPUL2-BSCL2, FAM168A, BBS10, ZFP28, GINM1, EDEM2, GEMIN2, DBI, LIMS1, ZC3HAV1L,
TRAK1, CWF19L2, DNAL1, SPATA31E1, DRC12, UBE2D2, KIFBP, GSR, YWHAQ, NAXD, PNO1, WDHD1, SEC13, TXNDC12, ZNF366, LACTB, ATG5, KIAA1191, HHLA1, DDHD1, UBLCP1, THBS3, LDHAL6B, MINDY3, RNF24,
MCOLN3, PTPN9, MPC1L, AVPR1A, NF1, HEATR1, ZNF33B, SUPT4H1, FOXRED2, REPIN1, DNASE1L1, SPATA32, CDK8, CHAF1A, MAFA, CERK, SLC47A1, SELENOV, TEX19, RRP1, MPST, HP1BP3, PHF13, KRTAP13-1, GGT7,
ANP32E, SOX2, SCGB1A1, PDCD6IP, ZNF585A, BLOC1S6, C1QL3, NADK2, PSME4, STK32A, RYBP, FHIT, ARHGEF37, SP9, RARS1, VPS18, PSPH, C2CD2, BET1, VPS26C, ARCN1, NTNG2, KLLN, YEATS2, MCM6,
AFMID, CNPY4, ARAP3, ZWILCH, IFI35, HJURP, ZNF626, CCDC185, NUDT16, KLHL5, DPYSL3, ZCCHC4, PLEKHA2, FZD3, RFC1, DGKE, GSTCD, PRPF39, TIMM9, ESF1, INPP5K, PPM1D, PLIN3, TTPAL, TUBA8,
NME1, SYCP3, CEP104, TYW2, CBX4, OGT, TRNP1, HIF3A, KBTBD6, TMPRSS4, TMED1, CNTNAP2, AASDH, CUL3, TRIM33, KAT5, HCFC1R1, TIPE1, BPGM, STX2, ARID4A, EIF2AK2, TMED2, TMEM204, THTPA,
ZNF689, HOOK2, FKBP8, FOXJ2, RAP1B, USP13, PTPRR, BTF3, THAP12, EFCAB6, MEX3B, SEPTIN1, ECI2, PSMD12, MICALL1, USP40, CCNI, ZNF696, LYPLA1, TM4SF1, SBSPON, HBA1, HSPE1-MOB4, ZNF774, TMSB4X,
CEP192, GRAMD1A, NPEPL1, MCAM, BRWD3, SAA2, MAPK1IP1L, FNBP4, IDH2, NHP2, TIMM17A, SOS2, PIM2, PLK4, FBXO41, NUSAP1, NSDHL, EIF3H, ZBTB35, ADAMTS18, NMNAT1, SDR42E1, AGPAT2, GTPBP2, ATP11B,
SRSF3, MAN1B1, TMCC1, JMY, RAB20, PTPN6, SLTM, ACSM6, PACC1, BRD10, PTPRH, MCOLN2, MYBPC2, PTAR1, CHMP1A, SFXN3, USP18, DYNLRB1, FAM229B, AFF4, FARSB, UBE2U, PLEKHF2, ANKRD44, UGCG,
FSIP2, YIPF2, NOB1, EGLN3, KIF2C, LUC7L, HMGA1, TFDP1, TUBB4B, TNFRSF11A, PPP2R5B, ARID3B, BAIAP2L1, KHSRP, TMEM65, TICAM1, ZBTB3, PINLYP, METTL14, EP300, GRM8, PLPP5, ZNF584, PERM1, SLC35F2,
KDM1B, ABCA3, HOXB9, CCDC15, WASL, RPA2, ZNF837, ZNF721, PROCR, SP1, AACS, PC, SMARCD2, OS9, ATP5PF, DNAAF8, ZDHHC4, EED, CNIH3, TSNAX-DISC1, NPHP1, USP48, SLC60A2, RFX3, TWF2,
ZNF845, ZZEF1, IQUB, ATP6V1A, FAM184A, IVNS1ABP, PTGES3, PPHLN1, PPOX, TRAIP, BEX4, KLHDC8A, AQR, EIF1, LCE3E, TMTC2, SURF6, KLHL26, MYNN, CHST12, TBK1, ATP5MC1, NMT1, TLR6, ZNF215,
WDR33, CCKBR, ACSL3, BYSL, TOMM20, PNPLA8, C2CD3, FGF19, DYNC2I1, CYB5D2, PPP2R5D, DSTN, HS2ST1, TPP1, RCCD1, C9orf43, ZNF184, STYX, TEX54, MIMS1, C8orf82, RPL22L1, C5orf22, GALNT1, DHODH,
CHRNA1, RFFL, EIF4H, ZNF776, PPP1CC, NUDT4, ZNF585B, PIERCE2, ZNF841, MAPKBP1, UTP25, UBR2, MTX3, UGP2, ERVV-2, OAT, BLOC1S4, NDRG2, PBRM1, TMEM115, AKT2, PCSK1N, ZNF2, ZFP37, HSD17B6,
MMACHC, ECT2, PRKAR1B, SMARCE1, RBM42, ZNF625-ZNF20, ATP10D, TMEM259, NIFK, THBS2, TPCN1, SFT2D1, ZGLP1, MRS2, NLRP12, SCAPER, E4F1, SPTY2D1, NOTCH1, EIF2AK3, NDUFAF6, ENSA, USPL1, KIF4A, RNF13,
NCKAP1L, MID1IP1, MOXD1, CA14, RPS7, SMU1, JCAD, MTA2, DENND4C, ZRSR2, FBXW4, HSD17B14, ZBTB41, GXYLT1, IGDCC4, ABCC12, TADA1, CTTN, MTRNR2L12, TMEM18, DNAJC21, RIC1, CDC25A, ENOPH1, HSP90AB1,
IRS1, ERP29, UBE4B, UBXN2B, ADAT1, DUS1L, NDRG1, SLC4A1AP, USP16, POLR1F, UBAP1L, COG8, ATPSCKMT, CCT6A, FOXK1, TTLL6, SYTL3, ZBED3, PHB1, PPP1R1B, FANCA, CD48, ZC3HC1, TMEM165, COXFA4L2,
ZNF786, EXO5, NDUFS8, TDG, SCUBE2, NDFIP2, MC1R, IFT70A, ZFAND5, SP140L, CITED2, FCGRT, GAPVD1, GAS2, NBAS, H2AC12, KATNIP, FANCM, ZC3H12C, ARPC4-TTLL3, HTR1E, IGKV2D-40, AMN1, YTHDF3, RPGRIP1L,
DENND6B, UBE2D1, DGKZ, BIRC2, RNGTT, ZNF773, GFRA2, C5orf52, MPHOSPH8, MANSC1, MYH9, OR5AU1, ITLN2, PREPL, SIRT6, LTV1, FAM161B, ANP32A, FAR1, TMEM161A, CNNM3, RAD52, TGOLN2, IL10RA, CCDC171,
COX15, PRRG2, OSBPL3, AVPR1B, DSC1, ATP7B, UPK2, TUFT1, SNAI2, NDUFS4, ARHGDIG, HNRNPA0, NATD1, DIXDC1, ZNF629, CSNK1G1, HOATZ, PRMT9, CAMK2N2, TBX6, MPV17L2, ELK1, ZKSCAN5, TPT1, MRPL51,
CACNA1A, NDUFC2-KCTD14, RNF216, USP5, ZNF788P, NCSTN, LEP, COMMD8, ALKBH2, S100A1, FBXW8, PPP1R26, TPM2, REM1, AKAP13, PDZD2, UQCRB, ULK2, RSL24D1, POLB, CSE1L, CREBL2, KIF16B, RTF1, HSF2,
B3GAT3, TUBG1, UBE2C, RHOG, ODAD1, PRKD3, GPN2, POLR3E, NIPBL, NANS, PIGN, CFAP43, TTLL9, POC1A, PXN, VPS11, TOMM6, TSPYL4, FAM120A, ZNF41, EVPL, VPS54, ARB2A, USP49, NUBP2,
PLEC, N4BP2L1, RNF8, ZNF57, SCFD1, NT5C3A, FAM110A, PRMT3, LRRC37B, IFT70B, NUFIP1, SLC23A2, ZBTB26, CORO1C, RPL18, METAP1D, STARD7, FLYWCH1, FLOT2, TRAFD1, HYDIN, ZNF506, ATAD2, OBSCN-AS1, F7,
TMIGD3, LSR, PHIP, INTS1, BTBD16, NDUFS3, SP4, GPBAR1, PORCN, SLCO4C1, BKGD, NME5, WIPI1, VPS13B, TSPAN9, SRCAP, PI16, FOXK2, TXNRD3, SPTSSB, RNF19B, ICE2, IKZF4, MRPS23, SLC35F5,
VPS29, GLG1, TOPAZ1, RPS27, USP37, SHMT1, ZNF365, UGGT1, STIP1, FMNL2, ARIH1, ANKRD13C, ENTPD4, C1orf74, IGF2BP1, ZC3H18, ACSL4, SSC4D, TMEM120A, INTS4, CBX1, OR2A2, ZNF441, RTEL1-TNFRSF6B, OTUD6B,
TECPR2, LARS2, BCAS3, PPME1, TOX2, TM2D3, ZNFX1, ST8SIA4, LRP6, ING4, METTL26, PLSCR5, YJU2B, MRPL44, TESK2, LAMA3, SEC63, CTF1, ACP6, GOLGB1, STX12, XRRA1, UBTD1, NUP54, CEP290,
PANK3, SLC25A13, MRPL9, HBM, NIPSNAP2, DONSON, RCOR1, TASOR2, PRKAG2, COA7, NEURL2, ACSF2, LMCD1, C5orf46, SACM1L, BFSP1, IRAK2, DORIP1, TSR3, TYMP, RSBN1L, MYO6, CFAP298, MAP4K3, SPAG16,
UBAC1, MEST, CTCF, FKBP14, FBXO45, DCAF17, ZCRB1, RGS13, AGBL2, TNFRSF10A, PGS1, C21orf91, ZNF821, HSPA9, PTOV1, IQCB1, ZFAND3, C17orf75, CLIP1, HSPH1, CSNK1G2, AVPI1, RNF149, SNRPG, PROP1,
FGD3, SNAP25, AP5S1, KAT6B, FNBP1L, FHIP1A, RCSD1, ICAM1, SEMA3E, MSANTD3, DCDC2C, ARL5B, ODC1, GALT, MX1, CFAP68, EMC3, RPP14, TBC1D31, ARL16, COL6A2, KPNA7, SOD1, GPCPD1, COMT,
EMSY, EMC4, DIPK1A, UBE2S, CDKN2AIP, SFT2D2, PEAK1, ZNF563, IPO5, SLC35B4, BRIX1, MISO1, STAT5A, MOSPD2, OSGEP, MRPL14, RAP2B, RNF166, MMP10, TM9SF4, CMTM4, TRAJ3, ELAVL3, TULP1, KCNC3,
LDHA, BLOC1S3, ZNF221, MMP15, ADPRHL1, SLC25A51, ZNF562, DCAF10, SDS, MMP26, DIS3L2, NIPSNAP3B, PLXNA3, EFNA4, REV1, MICU2, AKR1E2, GLRA3, R3HDML, VPS4A, DVL2, HCLS1, DUOX2, CDKN2C, CEP295,
CABLES2, EIF4A2, OSER1, DNPH1, YTHDC2, BAG1, GTF3A, AP3M2, RELL1, SYT7, TMEM126B, DCAF5, INTS14, MPLKIP, CYP2U1, TKFC, MOB3B, ASF1B, MESP2, ERICH3, LRRC55, CDC26, TBCC, AADACL4, CLEC20A,
KIAA0513, INTS6L, COQ7, DUS3L, WDR35, SRSF2, SEPSECS, INHA, STAP2, MPP7, NOSIP, TMPRSS13, KRABD3, SEC61A2, C2CD5, UBL7, HSD17B2, ADAM9, TNIK, SGMS2, VWDE, RASAL2, MRPS7, FAM241A, FRS3,
CECR2, LMAN2L, ZNF343, NMS, ABTB2, ZNF620, SNX5, TUT1, CDCA3, TIMD4, RIPOR1, ZNF404, TUFM, ZNF557, CADM4, PDS5B, NECAB3, LRRC8A, NCK1, MAP3K1, APBB1IP, SPATA31F1, DNAJC13, TMEM243, INO80B,
MDFIC, CPEB4, BCAP29, CTNNA1, ZBTB24, ZC3H6, RERE, RBM23, ZNF426, BLM, GRHL2, TMEM245, AMDHD2, TK1, CREBRF, SMIM3, ZNF552, ZNF527, LLGL2, ZNF653, ANKRD37, XXYLT1, SPRYD4, ACOX3, RPN1,
ZSCAN2, IFITM2, TAF7, TIMMDC1, USP12, ENPP5, RAB4B, PHC1, PHF5A, RAB21, SBF2, EXTL2, PLAGL2, AUP1, NUP133, TRMT11, SPTLC1, POLN, UBE2J2, CWC27, UFM1, SAA2-SAA4, TRMT10B, MRPS11, ATRN,
NCOA6, TACO1, CDK12, UMAD1, WDR45, ZSCAN25, CIMAP3, RNF121, LMBR1L, DIDO1, RPS27AP5, ZSCAN10, GUCA1A, CERS5, TBCCD1, HELB, PLEKHO2, MGAT3, ZC3H8, CD8A, GNB1L, NPC1, UBA2, SRRT, SEMA7A,
VEZF1, MRPL54, SMIM15, CLNS1A, TNNC2, KHDC4, DGCR8, CLK1, RFWD3, C1GALT1C1, MCCC1, INTS12, TMC3, TOR2A, GPR146, SWSAP1, BCAS2, RTBDN, NUP42, MAP3K4, FAM187A, LHX4, TMCC2, CFAP126, ZNF438,
EPB41, PPP2R2A, IGLJ7, RGS9BP, MB21D2, CCDC71, THRSP, FITM1, DTD1, PAIP2B, RP2, TAF12, TLCD4, ARK2N, ADSS2, DIMT1, CHCT1, GTF2F1, SRPRB, BCKDHA, SNRNP25, IDI1, LGR4, PER3, CNIH1,
ERRFI1, MELK, STAM2, IER3IP1, EIF3J, TP53BP2, TRIM47, TRIM14, EPC2, ZNF484, SLC71A1, RGS7BP, HOMER1, MAJIN, RICTOR, STARD3NL, TBL3, MIS18BP1, MAGEF1, PLCXD2, TJP2, BCDIN3D, USO1, DERPC, UBE2O,
GADD45GIP1, TECR, EPHX4, RPS6KC1, NFXL1, SMG5, H2AC6, CLASP2, HRCT1, FAM81A, RPP38, ARG2, PIK3AP1, TMPRSS12, HIP1, UBAC2, NBEAL2, RGS2, MED24, FZD5, ABT1, XPO5, BOD1, NEURL3, CENPC,
DIABLO, IRS2, RBM19, KRTAP21-2, CARD11, CD180, FKBP4, HERPUD1, H1-2, DUSP12, CIMIP1, NXPE3, ERI2, HEMK2, DBP, ERBB4, NMUR1, LYPLA2, LYL1, NT5DC1, POLR2I, SETDB2, ZNF33A, FZD1, IGKV3-20,
ZNF808, ARC, CYB5R4, USP1, ADAM29, ADGRV1, CSNK1A1, BCKDK, MCRIP2, RUNDC1, SPNS2, IGLC7, SORL1, DNAI4, COPS6, ABL1, FRA10AC1, FBXW11, STAT2, NUMB, ANKRD33B, KIF3C, ZNF444, TREX2, PDS5A,
MYO18B, CHN1, TAOK1, FAM193B, UBFD1, BRCA1, ZNF622, ALKBH5, GCLC, GTF3C2, JOSD2, CDK13, RDH11, CENPP, ZBTB20, KMT2E, BCL11A, CFAP52, XPO6, STT3B, SPAST, NEK2, ZNF213, DUSP10, TYROBP,
NR1D2, PTPN22, HNRNPAB, FASTKD3, TEX38, DSCAM, TWIST1, RAB40B, LIPA, GORAB, PEX11A, TRAV8-1, GNAI2, TSTD2, KLHL20, FBXL17, ZNF627, AHNAK, SLC7A6, WIF1, FGF5, INSIG2, VTI1A, CENPW, C9orf72,
STX11, RAB13, ZNF80, RAD9B, EMC10, TMEM14B, SMC5, POLD1, PUS10, USP38, NPAT, CCNJ, MKNK1, RRAD, RNF103, TCF7L2, CILK1, HS6ST3, IBTK, KLHL42, COG1, ORMDL2, ODAD4, KRTAP27-1, PINX1,
ANXA11, SLC35G1, NSMCE4A, CEP44, HSPA5, VCF2, FYN, RPAIN, FSAF1, SLC12A2, WNK1, ZNF284, OCIAD2, ICAM2, POLR2D, WDR43, NLRP5, ST3GAL2, IL12A, PCGF6, ZSWIM8, ATL1, SNAI1, IGLV3-9, ATXN3,
SETMAR, QARS1, MRPL57, DNAJC25, CINP, COX14, HIVEP3, FAM3D, MACROD1, PCCA, NDUFAF2, ZNF780B, BRD9, SPRYD3, CEBPZOS, SEC14L4, C1orf54, HK3, IL17RB, GORASP2, RNF141, HSD17B1, RPTOR, EGR4, PCNP,
RGS16, RGS5, MUC1, UQCR10, AK9, URB1, DMGDH, GPATCH4, C10orf55, TFE3, XRCC4, ZNF345, MID2, CEBPZ, OTULINL, RGS12, APOL3, RSAD2, TTC7A, ARL1, EXOC3L1, ZNF691, MANBAL, EMC1, BCL9L,
ITK, ATP6V0D1, ZNF75A, GLCE, SRSF10, ELL2, PRRC2B, RNF11, PTCHD4, PSMC3, KLHL7, GTF2E2, CRIPAK, ERGIC3, AHCYL2, PLXNB3, HDGFL2, DCAF12, GOLGA5, NUDT19, OSBPL8, NRBF2, ASXL1, NEK10, VDAC1,
GPX4, FAM131A, CRHBP, ATM, LMNB2, ZNF782, ZNF214, MBD4, TNRC6B, FBXL19, LYSMD3, PDLIM2, MATR3, PEDS1, DNAJB2, ANKRD29, KYAT3, CLK3, KCTD21, THAP4, TLE3, DHX37, EAF2, MRPS10, ATG12
